cell adhesion molecule binding (GO:0050839)
Rattus norvegicus, miEAA, GO Annotations indirect mature

microRNAs (6):
- rno-miR-132-3p
- rno-miR-214-3p
- rno-miR-21-3p
- rno-miR-139-5p
- rno-miR-124-3p
- rno-miR-29b-3p
